Organism: Homo sapiens
Source: ChEA3 tissue library, hematopoietic
Content: genes co-expressed with the factor in samples of this tissue

Co-expressed genes (300):
CT476828.11, CT476828.22, RP11-548K12.8, RP13-228J13.10, RP11-34H11.3, RP11-1212A22.8, AL357140.1, FAM27E2, LAMTOR5P1, CTC-398G3.1, CTB-152G17.4, RP5-862P8.3, RP11-419C5.3, RP11-160N1.8, RP11-72I8.2, OR2T32P, RAF1P1, ME3, RASSF1, KRT18P47, DPPA2P1, MTCO3P9, TMX2-CTNND1, RP3-391O22.3, RP11-343C2.9,
CTD-2666L21.1, DEPP1, RUBCNL, RP11-252A24.8, PRSS3P3, RP11-421E17.4, PALB2, RP11-468E2.4, PGM3, FAM27E3, SERHL2, TSBP1, RP3-365I19.2, SCT, GPR137B, DUTP6, PPP1R42, ACOX2, UBE2F, IFNLR1, RP11-449H3.1, SNRPGP5, CERK, WDR93, PCNAP4,
CFAP73, TRIM27, RP11-58C22.1, CCDC9B, ZNF337, BCRP4, RBMXP1, GLYAT, AC066692.3, RP11-356O24.1, GAL3ST4, QTRT2, CTD-2045M21.1, RND2, WHR1B, SPATA1, BDH2, POMT1, NPY6RP, PAN3, AC009963.4, CACUL1, ARRDC5, RARRES2P5, GS1-114I9.3,
RP11-317F20.2, REXO2, DVL2, RP11-416A17.1, NECAP1P1, RP11-316K19.3, ENC1, ST8SIA3, SAPCD2P4, CYP4F8, ZHX1-C8orf76, MEN1, RPL21P132, RP11-632K21.6, RP11-598O12.1, PPIAP29, RP11-632K21.7, REEP2, NDUFB4P11, RP11-511P7.4, CTD-3066C23.1, RP11-290L7.5, PRSS8, ZFP30, IQCC,
RPL19P13, CLDN4, SSU72, GARIN4, RPL35AP23, NF2, CKAP5, SNORC, RP11-733D4.2, DENND2C, RP11-690I21.1, MTCO3P43, TMED6, AC009963.5, SMAD1, TRIM33, NPIPA5, RPS6KB1, PHYHD1, UPF2, UBOX5, USHBP1, OR8D1, EGR4, CIB2,
IGFL2, RAD51AP1P1, NOP2, KCNJ14, CALM2P4, NOTO, RIOX1, PRR3, RP3-477M7.5, KLF2P4, HNRNPA1P76, ZNF101, AL356289.1, NAT14, UBE2F-SCLY, DCAF13P3, MRPS33P2, AC131263.1, RP11-168J18.6, TEKT4P2, RPL21P122, RP11-343C2.7, CNOT11, ZNF606, KRT18P41,
SWSAP1, ZPBP, PPP2R2C, RP11-673D15.8, RP3-399J4.1, TEKT3, TAS2R43, MKRN9P, CRELD2, BECN1P2, RP11-480I12.2, GLB1L3, RPS6P20, RP11-395I6.1, PHACTR1, YWHAQP6, ALDOAP1, AC010518.2, CHP2, PAK1, PRELP, PIGG, RAB42, KAT8, SACK1E,
AMD1P4, SLC29A4, RP11-479I16.2, CCDC12, HNRNPDP2, RP13-926M18.1, CICP12, RP3-406A7.3, NSMCE3, KCNN3, FBXO40, RP11-453D21.1, RP11-597G23.1, AC024560.3, AC073551.1, PDXDC2P, TCF23, STAC2, KIF19, GALNT9, MTCYBP22, DMTF1, TRAF3, PRR19, ZC3HAV1,
LRRC43, KLHL32, RP11-68D16.1, SEC22A, STKLD1, SYT16, RP13-198D9.4, HMGN2, ATP6V1E2, HMGB3P5, AP4B1, P2RX5-TAX1BP3, ARHGEF4, TFAP4, NUP88, PHB1P7, LINC03042, ACTMAP, RP11-1100L3.4, CELA2A, SNX24, CEP76, LRRD1, TRPV3, DLGAP4,
DUSP7, DDX24, RP11-452K20.1, RP11-5P22.1, SUPT3H, RP11-156J23.1, SMPD3, GLUD1P2, CDHR3, ZNF699, RASGRP1, MTRF1L, DPF1, DUX4L9, DCAF13P1, TCERG1L, XXBAC-BCX105G6.12, CSTL1, SVOP, LGSN, PRKN, RAB33B, CNPY4, BDKRB1, ODR4,
VENTXP4, SLC1A2, MOGAT3, CATSPERB, ZNF724, MCMDC2, EPHA4, CTD-2290C23.1, H4C3, PSKH2, TIMM23, DAGLB, RP1-49C23.1, RP11-266L9.1, A1BG, RP11-347C12.3, OTUD6A, AC104698.2, ACYP1, TTC22, DLGAP1, MIX23P1, G6PC1, TOPBP1, DCPH1,
AFF3, FFAR2, GRAMD2A, AGXT, SLC5A12, GRK7, NDRG2, MT-CYB, ERP27, C3, ECHDC3, ATP1B4, TUNAR, NR3C1, RP11-460G11.2, MAGED1, BLCAP, BSND, EEF1AKMT3, MYOM1, TMPRSS11B, GRK5, AC004019.10, FTLP6, RB1CC1

Transcription factor: NRF1 (nuclear respiratory factor 1)
